# DNAH3

Organism: Homo sapiens
Source: miEAA, miRTarBase mature

microRNAs (7):
hsa-miR-1972 hsa-miR-942-5p hsa-miR-4650-5p hsa-miR-148b-3p hsa-miR-519e-5p hsa-miR-515-5p hsa-miR-335-5p
